# Adipocytes, Blood

Organism: Homo sapiens
Source: singleCellBase
Tissue: Blood

Markers, PMID 33020665 (1):
PDGFRA

Markers, PMID 33020665 (1):
ADIPOQ

Subtypes: Pre-adipocytes
Papers: Highly interconnected enhancer communities control lineage-determining genes in Human mesenchymal stem cells
